# Cytotoxic Cell Stomach Human

Organism: Homo sapiens
Source: Enrichr library CellMarker 2024
Set type: marker genes of a cell type
Resource: http://bio-bigdata.hrbmu.edu.cn/CellMarker/

Genes (17):
APOL2, CTSW, DUSP2, GNLY, GZMA, GZMB, GZMH, KLRB1, KLRD1, KLRF1, KLRK1, NKG7, PRF1, RORA, RUNX3, SIGIRR, ZBTB16
